# intracellular zinc ion homeostasis

Organism: Danio rerio
Source: ZFIN single-gene phenotypes, by affected structure or process
Aspect: biological process

A homeostatic process involved in the maintenance of a steady state level of zinc ions within a cell.

Genes whose perturbation gives this phenotype (3):
- slc39a5 (solute carrier family 39 member 5): (disrupted) WT + MO1-slc39a5 ZDB-PUB-201022-4; (disrupted) slc39a5<zju30/zju30> ZDB-PUB-201022-4
- slc39a6 (solute carrier family 39 member 6): (disrupted) slc39a6<zf3165/zf3165> ZDB-PUB-190312-2
- slc39a7 (solute carrier family 39 member 7): (disrupted) WT + MO1-slc39a7 ZDB-PUB-120823-9

Identifier: GO:0006882
Synonyms: cellular zinc ion homeostasis
Parent terms: is a intracellular monoatomic cation homeostasis; is a inorganic ion homeostasis
